positive regulation of glycogen biosynthetic process (GO:0045725)
Rattus norvegicus, miEAA, GO Annotations indirect mature

microRNAs (6):
- rno-miR-29a-3p
- rno-miR-320-3p
- rno-miR-1-3p
- rno-miR-206-3p
- rno-miR-139-5p
- rno-miR-30a-5p
